Cell type: Neutrophil, Blood, Pancreatic Cancer
Species: Mus musculus
Database: CellMarker 2.0
Cell Ontology: CL:0000775
Papers: Targeting pancreatic cancer by TAK-981: a SUMOylation inhibitor that activates the immune system and blocks cancer cell cycle progression in a preclinical model. Gut 2022 (PMID 35074907)
Tissue: Blood
Condition: Pancreatic Cancer

Marker genes (1):
- Ly6g (lymphocyte antigen 6 family member G): experiment (PMID 35074907)
